Organism: Mus musculus
Source: miEAA, miRWalk GO mature

microRNAs (16):
- mmu-miR-122-5p
- mmu-miR-136-5p
- mmu-miR-149-5p
- mmu-miR-17-5p
- mmu-miR-181a-5p
- mmu-miR-19b-3p
- mmu-miR-24-3p
- mmu-miR-26a-5p
- mmu-miR-301b-3p
- mmu-miR-30e-5p
- mmu-miR-324-3p
- mmu-miR-340-5p
- mmu-miR-34b-5p
- mmu-miR-425-5p
- mmu-miR-7b-5p
- mmu-miR-9-5p

microRNA set: GO0015807 l amino acid transport
